Organism: Sus scrofa
Source: Gene Ontology annotations
Aspect: biological process
Evidence codes: IEA electronic annotation

Genes annotated directly (3):
- ERN1 (endoplasmic reticulum to nucleus signaling 1): involved in, IEA
- RTCB (RNA 2',3'-cyclic phosphate and 5'-OH ligase): involved in, IEA
- TSLIG1 (tRNA splicing ligase complex subunit 1): involved in, IEA

GO term: mRNA splicing, via endonucleolytic cleavage and ligation
Splicing of mRNA substrates via recognition of the folded RNA structure that brings the 5' and 3' splice sites into proximity and cleavage of the RNA at both the 3' and 5' splice sites by an endonucleolytic mechanism, followed by ligation of the exons.
Identifier: GO:0070054
Parent terms: is a RNA splicing, via endonucleolytic cleavage and ligation; is a mRNA processing
